ABprpppaap
Caenorhabditis elegans, Alliance of Genome Resources curated wild-type expression

embryonic cell

Identifier: WBbt:0005851
Parent terms: is a embryonic cell

Genes expressed here (3):
- egl-18 (Putative transcription factor egl-18): (Nematoda Life Stage, in situ reporter) PMID:11532911
- elt-6 (Transcription factor elt-6): (Nematoda Life Stage, in situ reporter) PMID:11532911
- ten-1 (EGF-like domain-containing protein;Teneurin-1;Tox-GHH domain-containing protein): (Nematoda Life Stage, in situ reporter) PMID:15936327
